Organism: Danio rerio
Source: FishEnrichr library Phenotype GeneRIF Predicted zscore
Set type: genes predicted for the term from their co-expression with genes already linked to it

Genes (71):
- agt (angiotensinogen)
- aldh8a1 (aldehyde dehydrogenase 8 family, member A1)
- angptl6 (angiopoietin like 6)
- anxa4 (annexin A4)
- apoc1 (apolipoprotein C1)
- aqp8a.1 (aquaporin 8a, tandem duplicate 1)
- ar (androgen receptor)
- cat (catalase)
- cdo1 (cysteine dioxygenase, type I)
- cldn15lb (claudin 15-like b)
- cldne (claudin e)
- csad (cysteine sulfinic acid decarboxylase)
- cxadr (CXADR cell adhesion molecule)
- cyp27b1 (cytochrome P450 family 27 subfamily B member 1)
- cyp3a65 (cytochrome P450, family 3, subfamily A, polypeptide 65)
- dhh (desert hedgehog signaling molecule)
- dhrs9 (dehydrogenase/reductase 9)
- dio1 (iodothyronine deiodinase 1)
- dio2 (iodothyronine deiodinase 2)
- dlc (deltaC)
- eepd1 (endonuclease/exonuclease/phosphatase family domain containing 1)
- enc3 (ectodermal-neural cortex 3)
- ephb4b (eph receptor B4b)
- esr2a (estrogen receptor 2a)
- esr2b (estrogen receptor 2b)
- f10 (coagulation factor X)
- fdx1 (ferredoxin 1)
- fgf19 (fibroblast growth factor 19)
- fn1b (fibronectin 1b)
- foxa2 (forkhead box A2)
- foxa3 (forkhead box A3)
- ftr82 (finTRIM family, member 82)
- furina (furin, paired basic amino acid cleaving enzyme a)
- gamt (guanidinoacetate N-methyltransferase)
- gapdh (glyceraldehyde-3-phosphate dehydrogenase)
- gata6 (GATA binding protein 6)
- gcgra (glucagon receptor a)
- ghrb (growth hormone receptor b)
- gpx4a (glutathione peroxidase 4a)
- hamp (hepcidin antimicrobial peptide)
- hnf1ba (HNF1 homeobox Ba)
- hsd17b4 (hydroxysteroid 17-beta dehydrogenase 4)
- igf1 (insulin like growth factor 1)
- igf2b (insulin like growth factor 2b)
- ihha (Indian hedgehog signaling molecule a)
- kcng4b (potassium voltage-gated channel modifier subfamily G member 4b)
- leg1.1 (liver-enriched gene 1, tandem duplicate 1)
- leg1.2 (liver-enriched gene 1, tandem duplicate 2)
- met (MET proto-oncogene, receptor tyrosine kinase)
- mttp (microsomal triglyceride transfer protein)
- myo1b (myosin IB)
- npc1 (Niemann-Pick disease, type C1)
- onecutl (one cut domain, family member, like)
- osbpl2b (oxysterol binding protein-like 2b)
- pllp (plasmolipin)
- plxnb2a.1 (plexin b2a, tandem duplicate 1)
- rbp4 (retinol binding protein 4, plasma)
- rdh1 (retinol dehydrogenase 1)
- rhoua (ras homolog family member Ua)
- sdc2 (syndecan 2)
- shbg (sex hormone-binding globulin)
- slc26a2 (solute carrier family 26 member 2)
- slc2a2 (solute carrier family 2 member 2)
- slc31a1 (solute carrier family 31 member 1)
- slco1d1 (solute carrier organic anion transporter family, member 1D1)
- soat2 (sterol O-acyltransferase 2)
- sod1 (superoxide dismutase 1, soluble)
- st3gal7 (ST3 beta-galactoside alpha-2,3-sialyltransferase 7)
- tm4sf4 (transmembrane 4 L six family member 4)
- tm4sf5 (transmembrane 4 L six family member 5)
- ttpa (tocopherol (alpha) transfer protein)

Set: swim bladder inflation
